Organism: Saccharomyces cerevisiae S288C
Source: Gene Ontology annotations
Aspect: biological process
Evidence codes: IBA biological aspect of ancestor; IDA direct assay; IEA electronic annotation; IGI genetic interaction; IMP mutant phenotype

Genes annotated directly (7):
- DEG1 (pseudouridine synthase DEG1): involved in, IDA PMID:9430663; IMP PMID:9430663; IBA; IEA
- PUS1 (pseudouridine synthase PUS1): involved in, IDA PMID:10356324; IEA; IBA
- PUS2 (pseudouridine synthase PUS2): involved in, IGI with PUS1 PMID:17684231; IMP PMID:17684231; IEA; IBA
- PUS6 (pseudouridine synthase PUS6): involved in, IDA PMID:11406626; IMP PMID:11406626
- PUS7 (pseudouridine synthase PUS7): involved in, IMP PMID:14561887; IDA PMID:35058356
- PUS9 (pseudouridine synthase PUS9): involved in, IDA PMID:15466869; IMP PMID:15466869; IEA
- RIB2: involved in, IDA PMID:15466869; IMP PMID:15466869; IEA

GO term: tRNA pseudouridine synthesis
The intramolecular conversion of uridine to pseudouridine in a tRNA molecule.
Identifier: GO:0031119
Parent terms: is a pseudouridine synthesis; is a tRNA modification
